# Fcho1

Organism: Mus musculus
Source: miEAA, NPInter mature

microRNAs (7):
- mmu-miR-184-3p
- mmu-miR-203-3p
- mmu-miR-2136
- mmu-miR-298-5p
- mmu-miR-324-3p
- mmu-miR-488-3p
- mmu-miR-709
